Set: Tucker syndrome
Species: Homo sapiens
Database: Enrichr library Rare Diseases GeneRIF Gene Lists
Set type: genes associated with a disease
Resource: https://www.ncbi.nlm.nih.gov/gene/about-generif

Genes (41):
KCNA1, SERPINE1, TLR4, PAX5, APOA5, SDHD, FH, ERCC2, TPSAB1, PET100, PTPRD, BTK, FGFR3, YWHAE, FLVCR2, CDKN2B, DCN, MYH8, RET, SDHB, XRCC1, FCGR2A, TRNT1, WT1, CDKN2A,
IRS1, NDUFAF6, MUTYH, FLNC, MLH1, PAFAH1B1, MTFMT, BRCA2, TWIST1, WASL, SMAD2, CDK6, CBL, MC1R, TP53BP2, CD36
